Organism: Homo sapiens
Source: Harmonizome dataset PFOCR Pathway Figure Associations 2024
Set type: pathway
Association: protein-pathway associations extracted from figures in published literature
Measurement: association by literature curation

Genes (17):
AHR ARNT CCND1 CTNNB1 CYP1A1 CYP1B1 EBP HDAC6 KYNU MMP2 MMP9 PAH PTEN RELB SAMD3 STAT5B TDO2

Set: PMC10704547__F2
AhR ligand-activated pathways mediate pro-cancer activities in breast cancer cells (Pathway Figure Optical Character Recognition, )
Study: PMC10704547
Link: https://pfocr.wikipathways.org/figures/PMC10704547__F2.html
